Organism: Mus musculus
Source: miEAA, GO Annotations indirect mature

microRNAs (30):
mmu-miR-3093-5p mmu-miR-362-5p mmu-miR-5120 mmu-miR-29b-3p mmu-miR-19b-3p mmu-miR-29c-3p mmu-miR-181a-5p mmu-miR-26a-5p mmu-miR-758-3p mmu-miR-190a-5p mmu-miR-9-5p mmu-miR-1892 mmu-miR-153-3p mmu-miR-124-3p mmu-miR-223-3p mmu-miR-30e-5p mmu-miR-1958 mmu-miR-136-5p mmu-miR-7b-5p mmu-miR-425-5p mmu-miR-297a-5p mmu-miR-29a-3p mmu-miR-324-3p mmu-miR-17-5p mmu-miR-5101
mmu-miR-301b-3p mmu-miR-149-5p mmu-miR-3102-3p mmu-miR-340-5p mmu-miR-24-3p

microRNA set: clathrin coat assembly (GO:0048268)
